positive regulation of phospholipase activity
Mus musculus, miEAA, miRPathDB GO Biological process mature

microRNAs (6):
mmu-miR-148a-3p, mmu-miR-1960, mmu-miR-148b-3p, mmu-miR-201-5p, mmu-miR-152-3p, mmu-miR-125b-2-3p
